Organism: Drosophila melanogaster
Source: Gene Ontology annotations
Aspect: biological process
Evidence codes: IBA biological aspect of ancestor; IMP mutant phenotype; ISS sequence or structural similarity

Genes annotated directly (2):
- Shmt (Serine hydroxymethyl transferase): involved in, IMP PMID:28515048; IBA
- Nmdmc (NAD-dependent methylenetetrahydrofolate dehydrogenase): involved in, ISS PMID:8485162

Further genes annotated to more specific terms (6):
- Mthfs (Methenyltetrahydrofolate synthetase)
- CG7560 (uncharacterized protein)
- Dhfr (Dihydrofolate reductase)
- Pu (Punch)
- pug (pugilist)
- CG8665 (uncharacterized protein)

GO term: tetrahydrofolate metabolic process
The chemical reactions and pathways involving tetrahydrofolate, 5,6,7,8-tetrahydrofolic acid, a folate derivative bearing additional hydrogens on the pterin group.
Identifier: GO:0046653
Synonyms: tetrahydrofolate metabolism
Parent terms: is a folic acid-containing compound metabolic process
Child terms with annotated genes: 10-formyltetrahydrofolate metabolic process (1); tetrahydrofolate biosynthetic process (7)
